Organism: Mus musculus
Source: Enrichr library MGI Mammalian Phenotype 2017
Set type: genes associated with a phenotype

Genes (65):
- Hoxc8 (homeobox C8)
- Kat2a (K(lysine) acetyltransferase 2A)
- Ash1l (ASH1 like histone lysine methyltransferase)
- Gli2 (GLI-Kruppel family member GLI2)
- Dap (death-associated protein)
- Hoxc9 (homeobox C9)
- Klhl30 (kelch-like 30)
- Smurf2 (SMAD specific E3 ubiquitin protein ligase 2)
- Schip1 (schwannomin interacting protein 1)
- Myf5 (myogenic factor 5)
- Hoxa9 (homeobox A9)
- Rps7 (ribosomal protein S7)
- Hoxa5 (homeobox A5)
- Cyp26a1 (cytochrome P450, family 26, subfamily a, polypeptide 1)
- Gmds (GDP-mannose 4, 6-dehydratase)
- Praf2 (PRA1 domain family 2)
- Ntrk2 (neurotrophic tyrosine kinase, receptor, type 2)
- Pcsk5 (proprotein convertase subtilisin/kexin type 5)
- Oas1b (2'-5' oligoadenylate synthetase 1B)
- Trps1 (transcriptional repressor GATA binding 1)
- Atp11a (ATPase, class VI, type 11A)
- Mtf2 (metal response element binding transcription factor 2)
- Cmtm5 (CKLF-like MARVEL transmembrane domain containing 5)
- THUMPD3-AS1
- Tcp11 (t-complex protein 11)
- D930028M14Rik (RIKEN cDNA D930028M14 gene)
- Hoxa6 (homeobox A6)
- Dact3 (dishevelled-binding antagonist of beta-catenin 3)
- Gdf11 (growth differentiation factor 11)
- Rpl38 (ribosomal protein L38)
- Hoxb9 (homeobox B9)
- Nfkbil1 (nuclear factor of kappa light polypeptide gene enhancer in B cells inhibitor like 1)
- Anxa9 (annexin A9)
- Plscr2 (phospholipid scramblase 2)
- Zfp950 (zinc finger protein 950)
- Zbtb16 (zinc finger and BTB domain containing 16)
- Evi5 (ecotropic viral integration site 5)
- Ush1c (USH1 protein network component harmonin)
- Setd5 (SET domain containing 5)
- Hoxd4 (homeobox D4)
- Phc2 (polyhomeotic 2)
- Sox11 (SRY (sex determining region Y)-box 11)
- Dynlt2b (dynein light chain Tctex-type 2B)
- Lrmda (leucine rich melanocyte differentiation associated)
- Psph (phosphoserine phosphatase)
- Hoxc4 (homeobox C4)
- Wnt7a (WNT family member 7A)
- Pgap1 (post-GPI attachment to proteins 1)
- Dscc1 (DNA replication and sister chromatid cohesion 1)
- Trem1 (triggering receptor expressed on myeloid cells 1)
- Scmh1 (Scm polycomb group homolog 1)
- Hoxd8 (homeobox D8)
- Zfp365 (zinc finger protein 365)
- Hoxa10 (homeobox A10)
- Pgap2 (post-GPI attachment to proteins 2)
- Ring1 (ring finger protein 1)
- Denr (density-regulated protein)
- Myo10 (myosin X)
- Zfp287 (zinc finger protein 287)
- Fdft1 (farnesyl diphosphate farnesyl transferase 1)
- Gsc (goosecoid homeobox)
- Abhd14a (abhydrolase domain containing 14A)
- Fgfr1 (fibroblast growth factor receptor 1)
- Ralgps2 (Ral GEF with PH domain and SH3 binding motif 2)
- Dlg3 (discs large MAGUK scaffold protein 3)

Gene set: MP:0000480 increased rib number
